Organism: Gallus gallus
Source: Gene Ontology annotations
Aspect: molecular function
Evidence codes: IEA electronic annotation

Genes annotated directly (1):
- CYP24A1 (cytochrome P450 family 24 subfamily A member 1): enables, IEA

GO term: 25-hydroxycholecalciferol-24-hydroxylase activity
Catalysis of the hydroxylation of C-24 of 25-hydroxycholecalciferol (25-hydroxyvitamin D3) to form 24(R),25-dihydroxycholecalciferol.
Identifier: GO:0008403
Synonyms: 25-hydroxyvitamin D3 24-hydroxylase activity
Parent terms: is a oxidoreductase activity, acting on paired donors, with incorporation or reduction of molecular oxygen; is a vitamin D 24-hydroxylase activity
